actin filament polymerization
Arabidopsis thaliana, Gene Ontology annotations

Assembly of actin filaments by the addition of actin monomers to a filament.

Identifier: GO:0030041
Synonyms: actin polymerization
Parent terms: is a actin polymerization or depolymerization; is a protein polymerization
Aspect: biological process
Evidence codes: IBA biological aspect of ancestor; IDA direct assay; IEA electronic annotation; IMP mutant phenotype; TAS traceable author statement

Genes annotated directly (10):
- ARPC4 (binding protein): involved in, IEA
- BRK1 (BRICK1): acts upstream of or within, TAS PMID:16481352
- arpc2b (actin-related protein C2B): involved in, IEA; IBA
- ADF9 (actin depolymerizing factor 9): acts upstream of or within, IDA PMID:21570971
- DIS2 (Arp2/3 complex, 34 kD subunit p34-Arc): involved in, IEA; IBA
- CHUP1 (Hydroxyproline-rich glycoprotein family protein): involved in, IDA PMID:38134410
- FH4 (formin homologue 4): acts upstream of or within, IDA PMID:16313636
- PRF3 (profilin): acts upstream of or within, IDA PMID:23052593
- Fh5 (formin homology5): acts upstream of or within, IDA PMID:15765105
- CRK: acts upstream of or within, IMP PMID:12783786
